GO term: phosphatidylinositol-3,5-bisphosphate 3-phosphatase activity
Species: Drosophila melanogaster
Database: Gene Ontology annotations
Description: Catalysis of the reaction: 1-phosphatidyl-1D-myo-inositol 3,5-bisphosphate + H2O = 1-phosphatidyl-1D-myo-inositol 5-phosphate + phosphate + 2 H+.
Identifier: GO:0052629
Parent terms: is a phosphatidylinositol-3,5-bisphosphate phosphatase activity
Aspect: molecular function
Evidence codes: IBA biological aspect of ancestor; IEA electronic annotation; IMP mutant phenotype

Genes annotated directly (4):
- CG3632 (uncharacterized protein): enables, IBA; IEA
- CG6051 (uncharacterized protein): enables, IEA
- EDTP (Egg-derived tyrosine phosphatase): enables, IBA
- mtm (myotubularin): enables, IMP PMID:37316298; IBA
